cellular detoxification of aldehyde
Xenopus laevis, Gene Ontology annotations

Any process carried out at the cellular level that reduces or removes the toxicity of an aldehyde. These may include transport of aldehydes away from sensitive areas and to compartments or complexes whose purpose is sequestration of the toxic substance.

Identifier: GO:0110095
Parent terms: is a cellular detoxification; part of cellular response to aldehyde
Child terms with annotated genes: formaldehyde catabolic process (3); cellular detoxification of methylglyoxal (5)
Aspect: biological process
Evidence codes: ISS sequence or structural similarity

Genes annotated directly (1):
- akr1a1.L (aldo-keto reductase family 1, member A1 (aldehyde reductase) L homeolog): acts upstream of or within, ISS

Further genes annotated to more specific terms (8):
adh5.L, esd.L, esd.S, hagh.L, hagh.S, haghl.S, pnkd.L, pnkd.S
